Organism: Macaca mulatta
Source: Gene Ontology annotations
Aspect: biological process
Evidence codes: IBA biological aspect of ancestor; IEA electronic annotation

Genes annotated directly (2):
- NUDT7 (nudix hydrolase 7): involved in, IEA
- MMUT (methylmalonyl-CoA mutase): involved in, IBA

GO term: propionyl-CoA catabolic process
The chemical reactions and pathways resulting in the breakdown of propionyl-CoA.
Identifier: GO:1902859
Synonyms: propionyl-CoA breakdown; propionyl-CoA catabolism; propionyl-CoA degradation
Parent terms: is a fatty-acyl-CoA catabolic process; is a propionyl-CoA metabolic process
